Phylloscopus pulcher: curated Gene Ontology annotations
Source: UniProt-GOA
Evidence codes: ISS sequence or structural similarity

absorption of visible light (biological process, GO:0016038)
- SWS2 (G-protein coupled receptors family 1 profile domain-containing protein): involved in, ISS
